Organism: Xenopus tropicalis
Source: Alliance of Genome Resources disease annotations
Evidence codes: IEA electronic annotation

Associated genes (1):
- cep55 (centrosomal protein 55kDa): implicated via orthology, IEA based on CEP55 (Hsa), cep55l (Dre)

Disease: multinucleated neurons, anhydramnios, renal dysplasia, cerebellar hypoplasia and hydranencephaly
A syndrome that is characterized by severe hydranencephaly with almost complete absence of the cerebral hemispheres, which are replaced by fluid, relative preservation of the posterior fossa structures, and renal dysplasia or agenesis and has material basis in autosomal recessive homozygous mutation in the CEP55 gene on chromosome 10q23.
Identifier: DOID:0080327
Synonyms: hydranencephaly with renal aplasia-dysplasia; MARCH; MULTINUCLEATED NEURONS-ANHYDRAMNIOS-RENAL DYSPLASIA-CEREBELLAR HYPOPLASIA-HYDRANENCEPHALY SYNDROME
Parent terms: is a autosomal recessive disease; is a syndrome; is a hydranencephaly; is a kidney disease
